Organism: Caenorhabditis elegans
Source: WormEnrichr library GO Biological Process GeneRIF
Set type: genes linked to the term through PubMed papers that mention both

Genes (38):
zyg-1, eff-1, sep-1, gld-1, swm-1, fzy-1, zyg-9, jun-1, oma-1, fos-1, spe-41, skn-1, dyn-1, par-4, zif-1, fem-3, cki-2, mei-1, prg-1, mex-5, cav-1, spe-38, rab-5, mex-3, F47G4.4,
fog-2, pie-1, rab-11.1, egrh-1, med-1, unc-83, cye-1, par-1, taf-4, htas-1, spe-9, mbk-2, egg-3

Gene list: regulation of fertilization (GO:0080154)
